Organism: Danio rerio
Source: Gene Ontology annotations
Aspect: biological process
Evidence codes: ISS sequence or structural similarity

Genes annotated directly (1):
- sirt5 (sirtuin 5): involved in, ISS

Further genes annotated to more specific terms (1):
- pptc7a (protein phosphatase targeting COQ7 a)

GO term: regulation of ketone biosynthetic process
Any process that modulates the frequency, rate or extent of the chemical reactions and pathways resulting in the formation of a ketone, carried out by individual cells.
Identifier: GO:0010566
Parent terms: is a regulation of biosynthetic process; is a regulation of ketone metabolic process; is a regulation of small molecule metabolic process
Regulates: regulates ketone biosynthetic process
Child terms with annotated genes: regulation of ubiquinone biosynthetic process (1)
